Organism: Sus scrofa
Source: Gene Ontology annotations
Aspect: biological process
Evidence codes: IEA electronic annotation

Genes annotated directly (1):
- EGR1 (early growth response 1): involved in, IEA

Further genes annotated to more specific terms (2):
RAF1 CXCL8

GO term: cellular response to interleukin-8
Any process that results in a change in state or activity of a cell (in terms of movement, secretion, enzyme production, gene expression, etc.) as a result of an interleukin-8 stimulus.
Identifier: GO:0098759
Synonyms: cellular response to IL-8
Parent terms: is a cellular response to cytokine stimulus; is a response to interleukin-8
Child terms with annotated genes: interleukin-8-mediated signaling pathway (2)
